Organism: Bos taurus
Source: Gene Ontology annotations
Aspect: molecular function
Evidence codes: IBA biological aspect of ancestor; IEA electronic annotation; ISA sequence alignment; ISS sequence or structural similarity

Genes annotated directly (5):
- CBARP (CACN subunit beta associated regulatory protein): enables, IEA; IBA
- FKBP1A (FKBP prolyl isomerase 1A): enables, ISA PMID:11341768
- FKBP1B (FKBP prolyl isomerase 1B): enables, ISA PMID:12508222
- RANGRF (RAN guanine nucleotide release factor): enables, IEA; IBA
- USP10 (ubiquitin specific peptidase 10): enables, ISS

Genes annotated directly: enables, IBA; IEA (7):
CAV3, FHL1, LRRC55, PIRT, S100A10, SCN3B, SCN4B

Genes annotated directly: enables, IEA (48):
- A0A3Q1M7N8
- A0AAA9TJD5
- ABCC8 (ATP binding cassette subfamily C member 8)
- ACTN2 (actinin alpha 2)
- ACTN3 (actinin alpha 3)
- AKAP6 (A-kinase anchoring protein 6)
- AKAP9 (A-kinase anchoring protein 9)
- ANK2 (ankyrin 2)
- BAK1 (BCL2 antagonist/killer 1)
- CABP4 (calcium binding protein 4)
- CALM2 (calmodulin 2)
- CDH5 (cadherin 5)
- DPP10 (dipeptidyl peptidase like 10)
- FYN (FYN proto-oncogene, Src family tyrosine kinase)
- HTT (huntingtin)
- ID2 (inhibitor of DNA binding 2)
- ITPR2 (inositol 1,4,5-trisphosphate receptor type 2)
- KCNB1 (potassium voltage-gated channel subfamily B member 1)
- KCNC1 (potassium voltage-gated channel subfamily C member 1)
- KCNQ1 (potassium voltage-gated channel subfamily Q member 1)
- LOC783879 (glutathione S-transferase mu 1)
- LRRC26 (leucine rich repeat containing 26)
- LRRK2 (leucine rich repeat kinase 2)
- LYN (LYN proto-oncogene, Src family tyrosine kinase)
- MPP2 (MAGUK p55 scaffold protein 2)
- MTOR (mechanistic target of rapamycin kinase)
- NEDD4 (NEDD4 E3 ubiquitin protein ligase)
- NEDD4L (NEDD4 like E3 ubiquitin protein ligase)
- NEGR1 (neuronal growth regulator 1)
- OXSR1 (oxidative stress responsive kinase 1)
- PACS1 (phosphofurin acidic cluster sorting protein 1)
- PGK1 (phosphoglycerate kinase 1)
- PHPT1 (phosphohistidine phosphatase 1)
- PKD1 (polycystin 1, transient receptor potential channel interacting)
- PLN (phospholamban)
- RIMS4 (regulating synaptic membrane exocytosis 4)
- SCN10A (sodium voltage-gated channel alpha subunit 10)
- SCN5A (sodium voltage-gated channel alpha subunit 5)
- SCN7A (sodium voltage-gated channel alpha subunit 7)
- SMIM43 (small integral membrane protein 43)
- SNTA1 (syntrophin alpha 1)
- SRC (SRC proto-oncogene, non-receptor tyrosine kinase)
- TMEM74
- TSPAN18 (tetraspanin 18)
- WNK3 (WNK lysine deficient protein kinase 3)
- YES1 (YES proto-oncogene 1, Src family tyrosine kinase)
- YWHAH (tyrosine 3-monooxygenase/tryptophan 5-monooxygenase activation protein eta)
- YWHAZ (tyrosine 3-monooxygenase/tryptophan 5-monooxygenase activation protein zeta)

Genes annotated directly: enables, IBA (9):
CAV1, GOPC, KCNAB1, KCNAB2, LRRC38, RNF207, SCN1B, TCAF1, TCAF2

GO term: transmembrane transporter binding
Binding to a transmembrane transporter, a protein or protein complex that enables the transfer of a substance, usually a specific substance or a group of related substances, from one side of a membrane to the other.
Identifier: GO:0044325
Parent terms: is a protein binding
